positive regulation of phosphorelay signal transduction system
Escherichia coli K-12, Gene Ontology annotations

Any process that activates or increases the frequency, rate or extent of signal transduction via a phosphorelay signal transduction system.

Identifier: GO:0070299
Synonyms: positive regulation of histidyl-aspartyl phosphorelay; up regulation of two-component signal transduction; up-regulation of two-component signal transduction; upregulation of two-component signal transduction
Parent terms: is a regulation of phosphorelay signal transduction system; is a positive regulation of intracellular signal transduction
Regulates: positively regulates phosphorelay signal transduction system
Aspect: biological process
Evidence codes: IDA direct assay; IMP mutant phenotype

Genes annotated directly (1):
- rcsF (sensor lipoprotein RcsF): acts upstream of or within, IMP PMID:13129944; IDA PMID:25525882
